# PMC8863882-41419 2022 4627 MOESM8 ESM.xlsx-S-table7-up FaDu-DDP Vs FaDu-GeneName

Organism: Homo sapiens
Source: Enrichr library Rummagene signatures
Set type: gene sets mined from supplementary tables of open-access papers
Resource: https://rummagene.com/

Labelled up (89):
- ABL2 (ABL proto-oncogene 2, non-receptor tyrosine kinase)
- APP (amyloid beta precursor protein)
- ARFGEF2 (ARF guanine nucleotide exchange factor 2)
- ARHGAP10 (Rho GTPase activating protein 10)
- ATP6V0A1 (ATPase H+ transporting V0 subunit a1)
- BIRC2 (baculoviral IAP repeat containing 2)
- CANX (calnexin)
- CELF1 (CUGBP Elav-like family member 1)
- CHD9 (chromodomain helicase DNA binding protein 9)
- CSPP1 (centrosome and spindle pole associated protein 1)
- CTNNBIP1 (catenin beta interacting protein 1)
- DUSP5 (dual specificity phosphatase 5)
- E2F3 (E2F transcription factor 3)
- EP300 (EP300 lysine acetyltransferase)
- EP400 (E1A binding protein p400)
- EXOC4 (exocyst complex component 4)
- FAM114A2 (family with sequence similarity 114 member A2)
- FMNL2 (formin like 2)
- FNIP1 (folliculin interacting protein 1)
- FTO (FTO alpha-ketoglutarate dependent dioxygenase)
- HEXA (hexosaminidase subunit alpha)
- INTU (inturned planar cell polarity protein)
- IPO7 (importin 7)
- ITCH (itchy E3 ubiquitin protein ligase)
- JMJD1C (jumonji domain containing 1C)
- KIAA1958 (KIAA1958)
- LCLAT1 (lysocardiolipin acyltransferase 1)
- LETMD1 (LETM1 domain containing 1)
- MAN2A1 (mannosidase alpha class 2A member 1)
- MAP2K4 (mitogen-activated protein kinase kinase 4)
- MARCHF7 (membrane associated ring-CH-type finger 7)
- MCTP2 (multiple C2 and transmembrane domain containing 2)
- MED13 (mediator complex subunit 13)
- METAP1 (methionyl aminopeptidase 1)
- MTG1 (mitochondrial ribosome associated GTPase 1)
- MYO9B (myosin IXB)
- NEK4 (NIMA related kinase 4)
- NF1 (neurofibromin 1)
- NFATC3 (nuclear factor of activated T cells 3)
- NFX1 (nuclear transcription factor, X-box binding 1)
- NIPBL (NIPBL cohesin loading factor)
- NUP35 (nucleoporin 35)
- PACSIN2 (protein kinase C and casein kinase substrate in neurons 2)
- PATJ (PATJ crumbs cell polarity complex component)
- PDSS2 (decaprenyl diphosphate synthase subunit 2)
- PHF20 (PHD finger protein 20)
- PIK3C2A (phosphatidylinositol-4-phosphate 3-kinase catalytic subunit type 2 alpha)
- POFUT3 (protein O-fucosyltransferase 3)
- POLA1 (DNA polymerase alpha 1, catalytic subunit)
- PRR14L (proline rich 14 like)
- PRRC2C (proline rich coiled-coil 2C)
- PTCD3 (pentatricopeptide repeat domain 3)
- RPRD1A (regulation of nuclear pre-mRNA domain containing 1A)
- RPRD2 (regulation of nuclear pre-mRNA domain containing 2)
- RREB1 (ras responsive element binding protein 1)
- RSF1 (remodeling and spacing factor 1)
- RUNX1 (RUNX family transcription factor 1)
- SEH1L (SEH1 like nucleoporin)
- SF3B3 (splicing factor 3b subunit 3)
- SHOC2 (SHOC2 leucine rich repeat scaffold protein)
- SLC41A2 (solute carrier family 41 member 2)
- SLC9D1 (solute carrier family 9 member D1)
- SMG1 (SMG1 nonsense mediated mRNA decay associated PI3K related kinase)
- SORT1 (sortilin 1)
- STIL (STIL centriolar assembly protein)
- STK24 (serine/threonine kinase 24)
- STK3 (serine/threonine kinase 3)
- STX12 (syntaxin 12)
- SWAP70 (switching B cell complex subunit SWAP70)
- TADA2A (transcriptional adaptor 2A)
- TARS1 (threonyl-tRNA synthetase 1)
- TBC1D31 (TBC1 domain family member 31)
- TDRD3 (tudor domain containing 3)
- TIMM23 (translocase of inner mitochondrial membrane 23)
- TIMM23B (translocase of inner mitochondrial membrane 23 homolog B)
- TRERF1 (transcriptional regulating factor 1)
- TUBGCP3 (tubulin gamma complex component 3)
- TYW1 (tRNA-yW synthesizing protein 1 homolog)
- TYW1B (tRNA-yW synthesizing protein 1 homolog B)
- UHRF2 (ubiquitin like with PHD and ring finger domains 2)
- USP14 (ubiquitin specific peptidase 14)
- VWA8 (von Willebrand factor A domain containing 8)
- WDR26 (WD repeat domain 26)
- WLS (Wnt ligand secretion mediator)
- WNK1 (WNK lysine deficient protein kinase 1)
- WSB1 (WD repeat and SOCS box containing 1)
- YLPM1 (YLP motif containing 1)
- ZBTB11 (zinc finger and BTB domain containing 11)
- ZER1 (zyg-11 related cell cycle regulator)

Study: PMC8863882
